replicative lifespan: decreased ((-)-epigallocatechin 3-gallate)
Saccharomyces cerevisiae S288C, Saccharomyces Genome Database phenotype annotations

Parent terms: is a replicative lifespan: decreased

Genes whose perturbation gives this phenotype (2):
- GCN5 (histone acetyltransferase GCN5): null, classical genetics, effects of epigallocatechin gallate (EGCG), a catechin and histone acetyltransferase inhibitor, on l PMID:32157780
- NGG1 (histone acetyltransferase NGG1): null, classical genetics, effects of epigallocatechin gallate (EGCG), a catechin and histone acetyltransferase inhibitor, on l PMID:32157780
